GO term: mitochondrial prohibitin complex
Species: Gallus gallus
Database: Gene Ontology annotations
Description: A complex composed of two proteins, prohibitin 1 and prohibitin 2 (PHB1/PHB-1 and PHB2/PHB-2) that is highly conserved amongst eukaryotes and associated with the inner mitochondrial membrane. The mitochondrial prohibitin complex is a macromolecular supercomplex composed of repeating heterodimeric subunits of PHB1 and PHB2. The mitochondrial prohibitin complex plays a role in a number of biological processes, including mitochondrial biogenesis and function, development, replicative senescence, and cell death.
Identifier: GO:0035632
Synonyms: mitochondrial inner membrane prohibitin complex
Parent terms: is a inner mitochondrial membrane protein complex
Aspect: cellular component
Evidence codes: IEA electronic annotation; ISS sequence or structural similarity

Genes annotated directly (2):
- PHB (prohibitin): part of, ISS
- PHB2 (prohibitin 2): part of, IEA; ISS
